nuclear import: normal
Saccharomyces cerevisiae S288C, Saccharomyces Genome Database phenotype annotations

Transport of proteins or RNAs into or out of the nucleus.

Genes whose perturbation gives this phenotype (3):
- KAP123 (karyopherin KAP123): null, classical genetics PMID:11352936
- PSE1 (importin PSE1): conditional, classical genetics, elevated temperature (37°C) PMID:11352936
- SRP1 (karyopherin alpha): conditional, classical genetics, elevated temperature (37°C) PMID:11352936
